Organism: Homo sapiens
Source: Harmonizome dataset GO Biological Process Annotations 2023
Set type: biological process
Association: gene-biological process associations from curated gene annotations
Measurement: association by literature curation

Genes (151):
SNRPD2, PWP2, SRPK2, HSP90AB1, EIF3K, SF3B1, EIF3C, CDC73, CPSF6, SRSF1, RPL10, SRSF6, CELF3, ABT1, EIF5, SNRPD1, SNRPD3, NUDT21, RPS27, GCFC2, GEMIN2, HNRNPC, DENR, BOP1, NOP2,
RPS5, TARBP2, TGS1, SRSF10, ERAL1, CPSF7, DICER1, EIF3H, AGO1, LSM4, EIF3J, SRSF9, POLR2D, EIF2S3, TNIP1, HSP90AA1, NOP53, EIF3D, GEMIN5, PUF60, NLE1, CLNS1A, SART3, SNRPF, EIF6,
XRCC5, RPL38, RSRP1, CELF6, RPS14, PRPF6, STRAP, MCTS1, RPS15, PRPF19, CRNKL1, SF3A2, COIL, GEMIN8, EIF2S3B, LUC7L3, RRS1, GEMIN4, RAMAC, PTGES3, RPL6, DHX9, SNRNP200, LUC7L, RRP7A,
RPL23A, CELF5, AGO3, PRKDC, TXNL4A, TSSC4, RPLP0, DDX23, BRIX1, EIF2D, SCAF11, EIF3L, SART1, GEMIN6, NOL3, CELF2, XAB2, SRSF5, PRMT7, MDN1, GEMIN7, RPL5, MRPL20, SRPK1, SRPK3,
EIF3E, DDX39B, RAMACL, MCTS2, SNRPG, LUC7L2, MRPS11, EIF3G, SMN1, YTHDC1, SNRPB, RPL11, PRPF18, ISY1, PRMT5, RPF2, RPL10L, LOC102724159, RBM5, EIF3I, AGO4, RPSA, RPLP0P6, HEXIM1, SETX,
ZRSR2, WDR77, EIF2S2, CELF4, KHDC4, DDX20, RRP7BP, MRPS7, EIF3F, NR5A1, EIF3M, RPS28, RPS19, USP39, RPS27L, CELF1, SHQ1, AGO2, PPAN, SNRPE, DHX29, NCBP1, TRAF7, EIF3B, ADAR,
DDX1

Set: protein-RNA complex assembly
The aggregation, arrangement and bonding together of proteins and RNA molecules to form a ribonucleoprotein complex. (Gene Ontology, GO_0022618)
Link: http://amigo.geneontology.org/amigo/term/GO_0022618
